Organism: Homo sapiens
Source: Harmonizome dataset DisGeNET Gene-Disease Associations
Set type: disease
Association: gene-disease associations curated from genetic association studies
Measurement: genetic association by data aggregation from genome-wide association and other genetic association studies

Genes (83):
- DPP4 (dipeptidyl peptidase 4)
- TEKT4 (tektin 4)
- GDF9 (growth differentiation factor 9)
- TTC19 (tetratricopeptide repeat domain 19)
- HLA-G (major histocompatibility complex, class I, G)
- ADM (adrenomedullin)
- IL1RN (interleukin 1 receptor antagonist)
- CLPSL2 (colipase like 2)
- SIX3 (SIX homeobox 3)
- MDM2 (MDM2 proto-oncogene)
- BMP7 (bone morphogenetic protein 7)
- GCG (glucagon)
- YAP1 (Yes1 associated transcriptional regulator)
- MMP9 (matrix metallopeptidase 9)
- PTGER2 (prostaglandin E receptor 2)
- POLG (DNA polymerase gamma, catalytic subunit)
- CHTF18 (chromosome transmission fidelity factor 18)
- BMP15 (bone morphogenetic protein 15)
- ENKUR (enkurin, TRPC channel interacting protein)
- AR (androgen receptor)
- C1QTNF3 (C1q and TNF related 3)
- SYCP3 (synaptonemal complex protein 3)
- SERPINA3 (serpin family A member 3)
- HELQ (helicase, POLQ like)
- TPPP2 (tubulin polymerization promoting protein family member 2)
- FHL5 (four and a half LIM domains 5)
- ZNF215 (zinc finger protein 215)
- CYP19A1 (cytochrome P450 family 19 subfamily A member 1)
- CFTR (CF transmembrane conductance regulator)
- KLF9 (KLF transcription factor 9)
- BRDT (bromodomain testis associated)
- BAAT (bile acid-CoA:amino acid N-acyltransferase)
- AGRP (agouti related neuropeptide)
- FSHR (follicle stimulating hormone receptor)
- KL (klotho)
- CD14 (CD14 molecule)
- IL1B (interleukin 1 beta)
- CD44 (CD44 molecule (IN blood group))
- ACTBL2 (actin beta like 2)
- APC2 (APC regulator of Wnt signaling pathway 2)
- SLC26A3 (solute carrier family 26 member 3)
- CFAP65 (cilia and flagella associated protein 65)
- MPL (MPL proto-oncogene, thrombopoietin receptor)
- PLAG1 (PLAG1 zinc finger)
- SULT2A1 (sulfotransferase family 2A member 1)
- PGRMC2 (progesterone receptor membrane component 2)
- IL1A (interleukin 1 alpha)
- RARRES2 (retinoic acid receptor responder 2)
- ZGLP1 (zinc finger GATA like protein 1)
- LEPR (leptin receptor)
- GLP1R (glucagon like peptide 1 receptor)
- TLR4 (toll like receptor 4)
- TACR3 (tachykinin receptor 3)
- MSX2 (msh homeobox 2)
- RBPJ (recombination signal binding protein for immunoglobulin kappa J region)
- PCNT (pericentrin)
- KISS1 (KiSS-1 metastasis suppressor)
- FGF21 (fibroblast growth factor 21)
- MTHFR (methylenetetrahydrofolate reductase)
- AMH (anti-Mullerian hormone)
- ARTN (artemin)
- FOXO1 (forkhead box O1)
- HLA-A (major histocompatibility complex, class I, A)
- HSD17B1 (hydroxysteroid 17-beta dehydrogenase 1)
- ACTG1 (actin gamma 1)
- LHCGR (luteinizing hormone/choriogonadotropin receptor)
- LEP (leptin)
- DEFB126 (defensin beta 126)
- ACTG2 (actin gamma 2, smooth muscle)
- ZNF214 (zinc finger protein 214)
- OTX2 (orthodenticle homeobox 2)
- WNT3 (Wnt family member 3)
- BRD2 (bromodomain containing 2)
- POTEM (POTE ankyrin domain family member M)
- PUM1 (pumilio RNA binding family member 1)
- ACOT7 (acyl-CoA thioesterase 7)
- PGRMC1 (progesterone receptor membrane component 1)
- ZAP70 (zeta chain of T cell receptor associated protein kinase 70)
- EHMT2 (euchromatic histone lysine methyltransferase 2)
- EHMT1 (euchromatic histone lysine methyltransferase 1)
- ABO (ABO, alpha 1-3-N-acetylgalactosaminyltransferase and alpha 1-3-galactosyltransferase)
- KDM5D (lysine demethylase 5D)
- ACRBP (acrosin binding protein)

Set: Subfertility
Link: https://www.disgenet.org/browser/0/1/0/C0729353
